# ZAK

Organism: Homo sapiens
Source: Harmonizome dataset Kinase Library Serine Threonine Kinome Atlas
Set type: kinase
Association: substrate-kinase associations from high-thorughput phosphoproteomics data
Measurement: protein phosphorylation by PSPA

sterile alpha motif and leucine zipper containing kinase AZK. This gene is a member of the MAPKKK family of signal transduction molecules and encodes a protein with an N-terminal kinase catalytic domain, followed by a leucine zipper motif and a sterile-alpha motif (SAM). This magnesium-binding protein forms homodimers and is located in the cytoplasm. The protein mediates gamma radiation signaling leading to cell cycle arrest and activity of this protein plays a role in cell cycle checkpoint regulation in cells. The protein also has pro-apoptotic activity. Alternate transcriptional splice variants, encoding different isoforms, have been characterized. [provided by RefSeq, Jul 2008] (NCBI Entrez Gene Database, 51776)

Genes (100):
- KATNA1 (katanin catalytic subunit A1)
- MAP7D3 (MAP7 domain containing 3)
- HUWE1 (HECT, UBA and WWE domain containing E3 ubiquitin protein ligase 1)
- PKP2 (plakophilin 2)
- EGFR (epidermal growth factor receptor)
- OBI1 (ORC ubiquitin ligase 1)
- CD5 (CD5 molecule)
- RCOR1 (REST corepressor 1)
- KHDRBS1 (KH RNA binding domain containing, signal transduction associated 1)
- TAOK2 (TAO kinase 2)
- ERBB2 (erb-b2 receptor tyrosine kinase 2)
- NCF1 (neutrophil cytosolic factor 1)
- DYNC1H1 (dynein cytoplasmic 1 heavy chain 1)
- MYBPC1 (myosin binding protein C1)
- IRS2 (insulin receptor substrate 2)
- TRAT1 (T cell receptor associated transmembrane adaptor 1)
- SLC20A2 (solute carrier family 20 member 2)
- RAF1 (Raf-1 proto-oncogene, serine/threonine kinase)
- CHGB (chromogranin B)
- TTN (titin)
- LRCH1 (leucine rich repeats and calponin homology domain containing 1)
- LRCH2 (leucine rich repeats and calponin homology domain containing 2)
- KCNJ8 (potassium inwardly rectifying channel subfamily J member 8)
- DAPP1 (dual adaptor of phosphotyrosine and 3-phosphoinositides 1)
- ERBB4 (erb-b2 receptor tyrosine kinase 4)
- KLF10 (KLF transcription factor 10)
- CASKIN2 (CASK interacting protein 2)
- FOXK2 (forkhead box K2)
- FOXK1 (forkhead box K1)
- SRGAP2 (SLIT-ROBO Rho GTPase activating protein 2)
- FRMD4B (FERM domain containing 4B)
- RPS27L (ribosomal protein S27 like)
- VDAC1 (voltage dependent anion channel 1)
- ZMYM3 (zinc finger MYM-type containing 3)
- CWF19L2 (CWF19 like cell cycle control factor 2)
- MYH9 (myosin heavy chain 9)
- WIPF2 (WAS/WASL interacting protein family member 2)
- STK26 (serine/threonine kinase 26)
- SLC12A2 (solute carrier family 12 member 2)
- LRFN4 (leucine rich repeat and fibronectin type III domain containing 4)
- PAK2 (p21 (RAC1) activated kinase 2)
- EEF2K (eukaryotic elongation factor 2 kinase)
- HCN1 (hyperpolarization activated cyclic nucleotide gated potassium channel 1)
- ZNF638 (zinc finger protein 638)
- SYK (spleen associated tyrosine kinase)
- MORF4L2 (mortality factor 4 like 2)
- SNRK (SNF related kinase)
- SLC12A5 (solute carrier family 12 member 5)
- SLC12A1 (solute carrier family 12 member 1)
- PRRC2C (proline rich coiled-coil 2C)
- PIMREG (PICALM interacting mitotic regulator)
- FRYL (FRY like transcription coactivator)
- DOCK7 (dedicator of cytokinesis 7)
- RBM25 (RNA binding motif protein 25)
- HK2 (hexokinase 2)
- SNW1 (SNW domain containing 1)
- RPS27 (ribosomal protein S27)
- SHOC2 (SHOC2 leucine rich repeat scaffold protein)
- BAIAP2L1 (BAR/IMD domain containing adaptor protein 2 like 1)
- POF1B (POF1B actin binding protein)
- CTNNA1 (catenin alpha 1)
- NLGN4X (neuroligin 4 X-linked)
- TPD52L2 (TPD52 like 2)
- SLK (STE20 like kinase)
- ZNF830 (zinc finger protein 830)
- UFD1 (ubiquitin recognition factor in ER associated degradation 1)
- ILF3 (interleukin enhancer binding factor 3)
- ADCY9 (adenylate cyclase 9)
- XRCC5 (X-ray repair cross complementing 5)
- KCNA5 (potassium voltage-gated channel subfamily A member 5)
- RASA1 (RAS p21 protein activator 1)
- ABLIM1 (actin binding LIM protein 1)
- ABLIM2 (actin binding LIM protein family member 2)
- SERF2 (small EDRK-rich factor 2)
- TCEA1 (transcription elongation factor A1)
- CDR2L (cerebellar degeneration related protein 2 like)
- CD36 (CD36 molecule (CD36 blood group))
- PFKFB2 (6-phosphofructo-2-kinase/fructose-2,6-biphosphatase 2)
- CENPK (centromere protein K)
- SSH1 (slingshot protein phosphatase 1)
- ARHGEF26 (Rho guanine nucleotide exchange factor 26)
- THSD1 (thrombospondin type 1 domain containing 1)
- KIF2C (kinesin family member 2C)
- ATP8B1 (ATPase phospholipid transporting 8B1)
- STK4 (serine/threonine kinase 4)
- SENP3 (SUMO specific peptidase 3)
- MAP4K2 (mitogen-activated protein kinase kinase kinase kinase 2)
- MAP4K3 (mitogen-activated protein kinase kinase kinase kinase 3)
- C2CD2L (C2CD2 like)
- DYNC1LI2 (dynein cytoplasmic 1 light intermediate chain 2)
- CCDC8 (coiled-coil domain containing 8 subunit of 3M complex)
- MET (MET proto-oncogene, receptor tyrosine kinase)
- RASGEF1A (RasGEF domain family member 1A)
- CLK2 (CDC like kinase 2)
- CLK3 (CDC like kinase 3)
- F2R (coagulation factor II thrombin receptor)
- NOP58 (NOP58 ribonucleoprotein)
- BRAF (B-Raf proto-oncogene, serine/threonine kinase)
- ZNF407 (zinc finger protein 407)
- DNTTIP2 (deoxynucleotidyltransferase terminal interacting protein 2)
